# ditrans,polycis-polyprenyl diphosphate synthase [(2E,6E)-farnesyl diphosphate specific] activity

Organism: Canis lupus familiaris
Source: Gene Ontology annotations
Aspect: molecular function
Evidence codes: IBA biological aspect of ancestor; IEA electronic annotation

Catalysis of the reaction: (2E,6E)-farnesyl diphosphate + n isopentenyl diphosphate = a di-trans,poly-cis-polyprenyl diphosphate + n diphosphate.

Genes annotated directly (2):
- NUS1 (NUS1 dehydrodolichyl diphosphate synthase subunit): contributes to, IBA | enables, IEA
- DHDDS (dehydrodolichyl diphosphate synthase subunit): enables, IEA

Identifier: GO:0045547
Synonyms: dehydrodolichyl diphosphate synthase activity
Parent terms: is a prenyl diphosphate synthase activity
